GO term: positive regulation of complement activation, alternative pathway
Species: Sus scrofa
Database: Gene Ontology annotations
Description: Any process that activates or increases the frequency, rate or extent of complement activation by the alternative pathway.
Identifier: GO:0045958
Synonyms: positive regulation of complement cascade, alternative pathway; up regulation of complement activation, alternative pathway; up-regulation of complement activation, alternative pathway; upregulation of complement activation, alternative pathway
Parent terms: is a regulation of complement activation, alternative pathway; is a positive regulation of innate immune response; is a positive regulation of complement activation
Regulates: positively regulates complement activation, alternative pathway
Aspect: biological process
Evidence codes: IEA electronic annotation

Genes annotated directly (1):
- CFP (complement factor properdin): involved in, IEA
